Gene list: PMC8047323-Table 3.xlsx-Venn 581 LPS T24 Vs LPS T0-GeneSymbol IRF6
Species: Homo sapiens
Database: Enrichr library Rummagene transcription factors
Study: PMC8047323
Set type: gene sets mined from supplementary tables of open-access papers
Resource: https://rummagene.com/

Genes (285):
ABCA1, ABCA3, ABLIM1, ABR, ACOX1, ACP5, ACRBP, ACTN1, ADD3, ADIPOR2, AHCYL1, AKAP13, ANP32E, ANTXR2, ARF3, ARF4, ARL6IP5, ATF7IP, ATG16L2, ATOSA, ATP2C1, ATP5IF1, AURKB, AZIN1, BCL11B,
BCL2L11, BCR, BEX1, BEX2, BICRAL, BIN1, BIRC5, BLTP1, BORCS6, BORCS8, BST2, CALM2, CALM3, CALR, CAMK2D, CASP1, CBX6, CCDC69, CCHCR1, CCL2, CCNB1, CCPG1, CD46, CD79A, CD82,
CDC25C, CDCA3, CDK1, CDKN3, CDO1, CENPN, CEP152, CFB, CFLAR, CHEK1, CILK1, CIZ1, COPA, COX7A1, CSN2, CTLA4, CTSF, CXCL16, CYBRD1, CYP51A1, DAPL1, DDI2, DDX18, DDX39B, DEF6,
DENND4B, DERA, DHX32, DLG3, DLGAP5, DMTN, DOCK9, DOK1, DRAM1, DSTN, DUS2, E2F8, EDEM1, EEF1A1, EEF1A1P5, EHMT2, EIF4E, ELOC, ESYT2, EZH1, FABP5, FABP5P3, FAM89A, FBXO32, FCGR2A,
FCGR2B, FCGR2C, FOXM1, G2E3, GATA3, GBA1, GBP1, GBP2, GBP3, GIT2, GLUL, GNAI2, GON4L, GPX7, H2AZ1, HBB, HBD, HBZ, HERC1, HEXA, HMBS, HMGCR, HOMER2, HOPX, HPS3,
HSPA5, HSPH1, IFRD2, IGFBP6, INPP5A, INPP5B, IRF2BPL, ISG15, ITGB4, ITGB5, ITGB7, ITM2B, IVD, IVNS1ABP, KCNA5, KCTD20, KHDC4, KIF4A, KIF4B, KLF12, KLHDC2, KPNA2, LAG3, LAMP2, LEF1,
LGALS8, LRRC59, LRRK2, LY86, LY9, LYSMD2, MAP2K6, MAP3K3, MARCHF5, MCUR1, MEF2A, MELK, MGP, MGRN1, MIMS2, MINDY1, MINPP1, MLLT6, MMAB, MMP14, MND1, MPEG1, MSC, MTCH1, MTFP1,
MTG2, MTMR14, MYLIP, NALF2, NCOA4, NECAP2, NFATC3, NFE2L3, NME4, NPRL2, NSMAF, NUF2, OASL, ODAD1, P2RY10, PABPN1, PATZ1, PBK, PEA15, PECAM1, PHF2, PIK3C2B, PIM1, PKIG, PLEKHO1,
PLXND1, PNISR, PPA1, PRC1, PRDM1, PRDX2, PRR14L, PRXL2A, PRXL2B, PTCH1, PTGES3, PTPN6, PYCR1, PYGO2, RAD51, RAD51AP1, RAMP2, RASA3, RCBTB2, RCSD1, RETN, RFLNB, RGL2, RGS12, RGS14,
RMI2, RUNX3, S100A10, SCAP, SDC2, SEC62, SEPTIN3, SERPINB10, SERPINF1, SGO1, SH2B1, SIT1, SKI, SLC22A17, SLC30A5, SLC37A1, SLC46A2, SLC75A1, SLC9A7, SMAP2, SMUG1, SNX12, SOCS3, SPAG5, SQLE,
SRPX2, SRSF6, STAT3, STAT5B, SUFU, SUV39H2, TAB1, TBC1D22A, TCEANC, TIAM1, TIMP1, TLR1, TLR6, TMBIM6, TMEM86B, TNFRSF1B, TNFSF13, TNRC6A, TPM2, TRAF3IP3, TSPAN33, USP14, USP30, VCL, WDFY2,
WDFY4, XCL1, XCL2, YWHAB, YY1AP1, ZBTB10, ZDHHC8, ZNF251, ZNF512, ZSWIM8
